Organism: Mus musculus
Source: Gene Ontology annotations
Aspect: biological process
Evidence codes: IBA biological aspect of ancestor; IDA direct assay; IEA electronic annotation; IMP mutant phenotype; ISO sequence orthology

Genes annotated directly (6):
- Pecam1 (platelet/endothelial cell adhesion molecule 1): involved in, IEA; ISO
- Pkd1 (polycystin 1, transient receptor potential channel interacting): acts upstream of or within, IMP PMID:12514735; IDA (occurs in epithelial cell; occurs in metanephros) PMID:15545994
- Piezo1 (piezo-type mechanosensitive ion channel component 1): acts upstream of or within, IMP PMID:20813920 | involved in, IBA
- Ano3 (anoctamin 3): involved in, ISO; IEA
- Jup (junction plakoglobin): involved in, IEA; ISO
- Pkd2 (polycystin 2, transient receptor potential cation channel): acts upstream of or within, IMP (occurs in ciliated epithelial cell; occurs in metanephros) PMID:12514735 | involved in, IBA

Genes annotated directly: involved in, IBA (7):
- Pkd1l2 (polycystic kidney disease 1 like 2)
- Pkd2l1 (polycystic kidney disease 2-like 1)
- Pkd2l2 (polycystic kidney disease 2-like 2)
- Pkd1l3 (polycystic kidney disease 1 like 3)
- Pkd1l1 (polycystic kidney disease 1 like 1)
- Pkdrej (polycystin (PKD) family receptor for egg jelly)
- Piezo2 (piezo-type mechanosensitive ion channel component 2)

Further genes annotated to more specific terms (57):
Adgrv1, Asic2, Asic3, Atp2b2, Bace1, Cacnb3, Cav3, Chrna10, Chrna5, Chrna9, Col11a1, Csrp3, Cxcl12, Cxcr4, Fyn, Grin2b, Grm8, Hpn, Htr2a, Htr7, Igf1, Il18, Itga2, Kcna1, Kcnk2,
Kcnk4, Kcnq1, Kit, Lhfpl5, Mkks, Myc, Ntrk1, Pawr, Pcdh15, Pdzd7, Phf24, Pjvk, Ptprq, Rest, Scn10a, Scn11a, Scn1a, Scn9a, Serpine2, Slc12a2, Sox2, Strc, Tcap, Tlr4, Tmc1,
Tmc2, Tmem120a, Tmem87a, Tnf, Trpa1, Ttn, Whrn

GO term: detection of mechanical stimulus
The series of events by which a mechanical stimulus is received and converted into a molecular signal.
Identifier: GO:0050982
Parent terms: is a detection of external stimulus; is a detection of abiotic stimulus; is a response to mechanical stimulus
Child terms with annotated genes: detection of renal blood flow (1); detection of muscle stretch (4); detection of mechanical stimulus involved in sensory perception (54)
